Organism: Homo sapiens
Source: Enrichr library ENCODE Histone Modifications 2015
Set type: genes marked by a histone modification in a cell type, from ChIP-seq
Resource: http://genome.ucsc.edu/ENCODE/downloads.html

Genes (2000):
AAGAB, AAMP, AARD, AARSD1, ABCB8, ABCC4, ABCF2, ABCF3, ABCG2, ABCG4, ABHD1, ABHD11, ABHD12B, ABHD2, ABHD6, ABL1, ABTB1, ABTB2, ACACA, ACAD10, ACKR3, ACKR4, ACP2, ACSS1, ACTR5,
ACVR1B, ACVR2A, ACY1, ADAM11, ADAMTS7, ADCY6, ADCY8, ADGRE5, ADK, ADNP2, ADRB2, AGA, AGAP1, AGFG2, AGGF1, AGO4, AGPAT4, AGXT2, AHSA1, AIP, AK1, AK2, AKAP13, AKAP7, AKAP9,
AKIP1, AKIRIN2, AKR1B15, AKT1S1, ALDH3A1, ALG10, ALKBH4, ALKBH6, ALMS1, AMACR, AMIGO2, ANAPC1, ANAPC16, ANAPC2, ANKRD1, ANKRD17, ANKRD26, ANKRD33, ANKRD39, ANKRD54, ANKRD63, ANKS6, ANKZF1, ANO3, ANO6,
AP1AR, AP3B2, AP3S1, AP4M1, AP5M1, AP5S1, APBA1, APBB3, APIP, APOD, APOL6, APOOL, APTX, ARAP1, ARB2BP, ARFGAP2, ARHGAP18, ARHGAP23, ARHGAP24, ARHGAP42, ARID3B, ARIH1, ARL13B, ARL2, ARL2-SNX15,
ARMC1, ARMCX4, ARMH3, ARPC2, ARPP19, ARSA, ASAH2B, ASAP3, ASB1, ASB3, ASB8, ASH2L, ASPSCR1, ASTE1, ATF7IP2, ATG10, ATG12, ATG2A, ATG7, ATL2, ATOX1, ATP13A1, ATP13A2, ATP5F1C, ATP5F1E,
ATP5MG, ATP5PF, ATP6V0B, ATP6V1G1, ATPAF1, ATPSCKMT, ATXN1L, ATXN7L3B, AUNIP, B4GALT1, B4GALT5, BAG2, BAG5, BAGE, BAGE2, BAGE3, BAGE4, BAGE5, BBLN, BBS1, BBS4, BCAS2, BCAS3, BCKDK, BCL2L13,
BCO2, BDKRB2, BDNF-AS, BICDL3P, BICRA, BIK, BIRC3, BKGD, BLID, BLM, BLOC1S2, BLOC1S4, BLOC1S5, BLOC1S5-TXNDC5, BMF, BMP8A, BNC2, BNIP3, BOLA3, BORCS8, BORCS8-MEF2B, BPNT1, BRAF, BRAP, BRD9,
BROX, BRPF3, BSCL2, BST1, BTBD1, BTD, BTN3A3, BUD13, C11ORF48, C11orf58, C11orf71, C12orf56, C15orf40, C17orf107, C19orf12, C19orf44, C19orf53, C1D, C1GALT1, C1GALT1C1, C1orf159, C1orf54, C1QTNF2, C21orf91, C2CD2,
C2orf68, C3orf80, C4orf36, C5AR1, C5orf22, C6orf52, C6orf89, C9orf40, CA5B, CALCOCO1, CAPG, CAPNS1, CAPRIN2, CARINH, CASC2, CASP3, CAST, CASZ1, CATSPER2P1, CATSPERE, CBL, CBLN2, CBX3P2, CBX5, CBY1,
CC2D2A, CC2D2B, CCBE1, CCDC102A, CCDC121, CCDC122, CCDC13, CCDC134, CCDC148, CCDC15, CCDC159, CCDC163, CCDC167, CCDC185, CCDC24, CCDC32, CCDC43, CCDC57, CCDC63, CCDC81, CCDC82, CCDC85A, CCDC87, CCDC93, CCDC97,
CCDC9B, CCL2, CCN5, CCNA1, CCNB1IP1, CCNI2, CCNT1, CCT6A, CCT6B, CD300LG, CD4, CDC42SE2, CDC73, CDH10, CDH2, CDK12, CDK17, CDK5RAP1, CDKAL1, CELF4, CENPH, CEP162, CEP290, CEP44, CEP72,
CEP83, CEP89, CERCAM, CERS5, CFAP20, CFAP221, CFAP298, CFAP45, CFAP57, CFAP65, CFAP68, CFAP91, CFL1P1, CFL2, CHCHD1, CHCHD3, CHCHD5, CHCHD6, CHD8, CHGB, CHIC2, CHMP2A, CHPT1, CHRM1, CHUK,
CIAO1, CIB1, CIDEB, CIMAP1C, CISD3, CITED1, CKAP5, CLBA1, CLCC1, CLEC1A, CLIC3, CLINT1, CLK1, CLK2, CLMP, CLSTN1, CLTA, CLTB, CLVS2, CMKLR2, CMPK1, CMSS1, CMTM5, CNN1, CNN2,
CNOT10, CNOT11, CNOT8, CNOT9, CNPY4, CNTLN, COA3, COA4, COA6, COA7, COASY, COG2, COG8, COIL, COL11A1, COL8A2, COMMD10, COMMD4, COMMD9, COPS7A, CORO1B, CORO2B, COX4I1, COX7B, COXFA4,
CPA6, CPE, CPEB2, CPLANE1, CPNE2, CPPED1, CPSF1, CPSF6, CPT1C, CPVL, CR1L, CRADD, CREB5, CREBL2, CREG1, CRIP3, CRKL, CRLS1, CRY2, CRYBB2P1, CSGALNACT2, CSKMT, CSRNP1, CSTF3, CTDSP2,
CTNNA1, CTNNAL1, CTNNBL1, CTNS, CTR9, CTSA, CTSC, CTSL, CUL7, CUL9, CUTC, CWF19L1, CXCL10, CXCL2, CXCR4, CYB5D1, CYB5D2, CYB5R5, CYBC1, CYCS, CYP24A1, CYP2J2, CYP51A1, CYREN, CYSRT1,
CYTH2, DAND5, DAZAP2, DBT, DCAF11, DCLRE1C, DCP1B, DCTN1, DCTN4, DCTN5, DCTN6, DDI2, DDOST, DDX19B, DDX24, DDX31, DDX39A, DDX41, DDX46, DDX52, DDX54, DDX55, DEDD, DEF8, DELE1,
DENND2C, DENND6B, DENR, DESI1, DFFB, DGCR2, DGKE, DHCR24, DHDDS, DHDH, DHFR2, DHODH, DHRS1, DHRS7, DHRS7B, DHX34, DHX38, DIP2A, DIRAS2, DIS3, DISP2, DISP3, DKFZp451B082, DLX3, DMAC2,
DNAAF19, DNAH11, DNAJA2, DNAJC25, DNAJC25-GNG10, DNAJC30, DNAL4, DNASE1L1, DNPH1, DOCK5, DOCK6, DOK1, DOLK, DOLPP1, DPCD, DPH3, DPH7, DPM3, DPY30, DRAM2, DTWD2, DUS2, DUSP18, DUSP3, DVL3,
DYNC2I2, DYNLT1, DYNLT5, E2F6, E4F1, EARS2, EBLN3P, EBP, ECH1, ECT2L, EDEM3, EDRF1, EEF1AKMT2, EEF1B2, EEPD1, EFCAB10, EFCAB6, EFNA4, EFS, EIF2A, EIF3A, EIF3I, EIF3J, EIF3L, EIF3M,
EIF4A3, EIF5A, ELMOD3, ELOB, ELOVL1, ELP4, EMC10, EMC2, EMC8, EMCN, EME2, EMG1, ENDOV, ENPP1, ENTPD3, EPB41, EPC1, EPC2, EPHA7, EPHB3, EPHX1, ERAL1, ERBB2, ERCC2, ERCC6L,
ERCC6L2, ERG28, ERICH1, ERMN, ERN1, ERN2, ERP29, ERV3-1, ESPL1, ETFBKMT, ETV5, EXOC1, EXOC3-AS1, EXOC4, EXOSC1, EXOSC7, FABP6, FAM107A, FAM120B, FAM13A, FAM149B1, FAM32A, FAM47E-STBD1, FANCF, FASLG,
FASTK, FAU, FBF1, FBL, FBXL18, FBXO17, FBXO28, FBXO3, FBXO44, FBXO45, FBXO47, FBXO7, FBXW9, FCF1, FGFR2, FHIT, FIBP, FICD, FILIP1, FKBP1A, FKBP1A-SDCBP2, FLAD1, FLJ37035, FLVCR1-DT, FLYWCH2,
FMN1, FMNL1, FMO5, FMR1, FN3K, FOXN2, FOXRED2, FRG1BP, FRK, FSIP2, FSTL5, FUBP3, FZR1, GAB1, GABARAPL2, GABRQ, GADD45GIP1, GALNTL6, GAN, GAS2L1, GASK1A, GATC, GBA1LP, GCDH, GCHFR,
GCN1, GCNT3, GEM, GFER, GFM2, GGPS1, GGT1, GID8, GJC3, GKAP1, GLE1, GLIPR1, GLIPR2, GLO1, GLOD4, GLUD2, GMDS, GNL2, GNRHR2, GNS, GOLGA8B, GOLGB1, GOLPH3, GPAA1, GPAT4,
GPATCH3, GPR137B, GPR155, GPR180, GPR68, GPR75, GPR75-ASB3, GPRASP3, GRB2, GREB1L, GSAP, GSDMC, GSPT2, GSTM2, GSTM4, GSTM5, GTF2E2, GTF2H2C, GTF2H2C_2, GTF3C5, GUCY2EP, GUK1, GUSB, GXYLT1, GYG1,
H2BC14, H2BC18, H2BC5, H2BP1, H3C13, HABP2, HACL2, HAS2, HBD, HCFC2, HCG11, HCN3, HDAC10, HDAC9, HDHD2, HECTD2, HERC1, HERC3, HERC4, HES6, HEXA, HEXA-AS1, HIBADH, HIBCH, HIGD2B,
HINFP, HINT1, HLA-L, HMGCL, HMGCLL1, HNRNPA1L2, HOGA1, HORMAD2, HOXB13, HPS3, HPS4, HPSE, HSPA4, HSPA6, HUNK, HYAL3, HYKK, IBSP, ID3, IDH3A, IDI1, IDI2-AS1, IFFO2, IFI27L1, IFITM1,
IFITM2, IFITM3, IFNAR1, IFNGR1, IFRD1, IFT38, IFT70A, IGF1R, IGFBP5, IKZF3, IL10RB, IL13RA1, IL1B, IL32, IL33R, IL4R, IL5RA, IMPA1, IMPDH2, ING4, INKA2, INO80B, INO80B-WBP1, INPP5J, INTS1,
INTS3, IPO11, IPO13, IPPK, IQCB1, IQGAP1, IQUB, IRAG1-AS1, IRF7, IRF8, IRF9, IRGQ, IRS2, IRS4, ISLR, ISM2, ITCH, ITGA1, ITGA10, ITGA3, ITGB1BP1, IZUMO1, JKAMP, JUNB, KANK2,
KANK3, KAT5, KAT8, KATNAL1, KATNIP, KBTBD4, KCND3, KCNE3, KCNG1, KCNJ6, KCNN4, KCTD20, KCTD5, KDELR3, KDM1A, KDM4A, KIAA0232, KIF13B, KIF24, KIF3C, KIF9-AS1, KIFAP3, KIRREL2, KLHDC3, KLHDC4,
KLHL2, KLHL41, KLHL5, KRABD1, KRI1, KRT39, KY, L2HGDH, LACTB, LAMA5, LAMB2, LAMTOR1, LARP1B, LARP7, LARS1, LCLAT1, LCORL, LDHD, LDOC1, LETM1, LETMD1, LIAT1, LIN7C, LIN9, LINC00102,
LINC00336, LINC00339, LINC00526, LINC00954, LINC01546, LINS1, LIPH, LMAN1, LMAN2, LMAN2L, LMBRD2, LMOD1, LOC100126784, LOC100127983, LOC100128164, LOC100128822, LOC100129387, LOC100129620, LOC100130522, LOC100130987, LOC100132273, LOC100132707, LOC100132891, LOC100240735, LOC100270746,
LOC100270804, LOC100271836, LOC100272217, LOC100287010, LOC100287765, LOC100288077, LOC100288181, LOC100289495, LOC100289561, LOC100294362, LOC100505583, LOC100505783, LOC100505894, LOC100506083, LOC100506207, LOC100506368, LOC100506497, LOC100506757, LOC100506810, LOC100506895, LOC100506930, LOC100506994, LOC100507055, LOC100507246, LOC100507250,
LOC100507588, LOC100616668, LOC100630923, LOC100652759, LOC143666, LOC144486, LOC147804, LOC148413, LOC149773, LOC154872, LOC157381, LOC201651, LOC202781, LOC257358, LOC257396, LOC283143, LOC284023, LOC284385, LOC338758, LOC339290, LOC339803, LOC339807, LOC387723, LOC389458, LOC400657,
LOC400680, LOC401052, LOC401588, LOC439990, LOC441666, LOC641518, LOC643037, LOC643770, LOC645166, LOC645513, LOC646762, LOC646851, LOC647323, LOC648987, LOC728012, LOC728024, LOC728730, LOC728819, LOC729156, LOC730101, LOC91149, LPCAT4, LRBA, LRCH3, LRIG1,
LRPAP1, LRRC15, LRRC23, LRRC27, LRRC46, LRRFIP1, LRRTM3, LRWD1, LSM3, LSM7, LTBP1, LTBR, LTN1, LTO1, LUZP2, LYPD3, LYPLA2, LYRM7, LYRM9, LYSET, LYST, MAD1L1, MAFG-AS1, MAGED1, MAGI2-AS3,
MAN1B1, MAN2B2, MANEA, MANSC1, MAP3K14, MAP3K3, MAP3K4, MAP4K5, MAPKAP1, MARCHF6, MARS1, MATN3, MAU2, MB, MBD3, MBD5, MBNL3, MBTPS1, MC4R, MCAT, MCCC2, MCEE, MCM10, MCMBP, MDH1B,
MDH2, MEAF6, MED16, MED17, MED8, MEGF10, MEGF8, MEI1, MERTK, METAP1, METAP1D, METTL16, METTL17, METTL24, METTL27, METTL2A, METTL9, MEX3B, MFSD1, MFSD2B, MGP, MICAL1, MICAL2, MICOS10, MICOS10-NBL1,
MIR3124, MIR365A, MIR3660, MIR3936HG, MIR4302, MIR4479, MIR4505, MIR4515, MIR4711, MIR4748, MIR4788, MIR504, MIR548F5, MIR574, MIR632, MIR658, MIR802, MIS18A, MLLT10P1, MLYCD, MMACHC, MMADHC, MMP28, MOAP1, MOB1A,
MOB3A, MOCS2, MOCS3, MOGAT1, MORN2, MORN5, MOSPD2, MOXD1, MPHOSPH6, MPHOSPH8, MPP3, MPPE1, MPST, MPV17, MPV17L2, MPZL3, MRC2, MRGPRE, MRM3, MRNIP, MRPL10, MRPL12, MRPL13, MRPL16, MRPL17,
MRPL20, MRPL24, MRPL27, MRPL33, MRPL38, MRPL47, MRPL49, MRPS10, MRPS14, MRPS16, MRPS18A, MRPS26, MRPS27, MRPS28, MRPS5, MSANTD4, MSL3B, MT1F, MT3, MTA2, MTARC1, MTCH2, MTF1, MTIF2, MTIF3,
MTRF1, MTX2, MUL1, MXRA8, MYCBP, MYNN, MYO1D, MYO5A, MYO6, MYOF, MZT2B, NAA20, NAA40, NAA60, NACA, NAE1, NAP1L2, NAPG, NAT14, NAT9, NAV1, NBR1, NCKAP5, NCOA5, NCOA7,
NCSTN, NDOR1, NDUFA3, NDUFA6, NDUFAF4, NDUFAF5, NDUFAF6, NDUFAF7, NDUFB10, NDUFB3, NDUFB7, NDUFS1, NDUFS3, NDUFS5, NDUFV1, NDUFV3, NEO1, NEURL3, NFATC2, NFE2L3, NFRKB, NGLY1, NGRN, NHLRC1, NHLRC4,
NID2, NIPA1, NIPAL3, NKAPD1, NKAPL, NKD1, NKTR, NLN, NMD3, NMRK1, NMUR1, NOAZFP, NOB1, NOD1, NOP10, NOSIP, NOX5, NPC2, NPHP4, NPM1, NPTN, NPTX2, NQO1, NR1D1, NR1H2,
NR6A1, NREP, NRROS, NSMCE1, NT5C2, NTHL1, NUCB2, NUDC, NUDT21, NUDT22, NUDT6, NUP188, NUP43, NXF1, OCA2, OGDH, OMD, OPLAH, OPTN, OR1N2, ORC3, ORMDL1, ORMDL3, OS9, OSGIN1,
OSTC, OSTM1, OTUD6B, OTULIN, OVCA2, OXA1L, OXCT1, OXGR1, OXLD1, P2RY14, PACC1, PACS2, PACSIN3, PAK1, PAK4, PALB2, PALM2AKAP2, PANK4, PAQR8, PARD3, PARD3B, PARD6A, PARP10, PARS2, PAXBP1,
PBDC1, PCDHA3, PCDHA7, PCDHB1, PCDHB14, PCDHB9, PCDHGA1, PCDHGA3, PCDHGA4, PCDHGB3, PCLO, PCNX2, PCP4L1, PCSK4, PCYOX1, PDCD2, PDCD5, PDE1B, PDXK, PEAK1, PECR, PELI2, PELI3, PEPD, PER3,
PEX11A, PEX11G, PEX6, PF4, PFDN5, PGAM5, PGAP1, PGAP2, PGBD4, PGGT1B, PGM5, PGM5P2, PHAX, PHB2, PHETA1, PHF11, PHF14, PHKA1, PHKG1, PHPT1, PHYHD1, PIGN, PIGP, PIGT, PIGX,
PIH1D2, PIK3C3, PIK3R1, PIP5K1A, PISD, PITHD1, PITX3, PJVK, PKIA, PKM, PKN2, PKP1, PLA2R1, PLAGL2, PLAUR, PLCD4, PLCE1, PLCG1, PLCXD1, PLD2, PLEC, PLEKHA8P1, PLEKHM2, PLK1, PLLP,
PLOD1, PLOD3, PLPPR1, PLRG1, PLS1, PLSCR1, PLSCR4, PMF1, PMF1-BGLAP, PMM2, PMS2, PMS2P1, PMS2P3, PMS2P5, PMVK, PNPT1, PODN, POGK, POLD4, POLL, POLR1C, POLR1F, POLR2D, POLR2J3, POLR3D,
POLRMT, POMP, PON2, POP1, POP4, PPARA, PPDPFL, PPFIA1, PPID, PPM1B, PPM1K, PPM1M, PPP1R3G, PPP2R1A, PPP2R5D, PPP3CA, PPP4C, PPP4R2, PPP4R3A, PPP5C, PRDX2, PRDX3, PRDX4, PRELID2, PRKAR2A,
PRKCSH, PRKD1, PRKRIP1, PRMT1, PRORSD1P, PRPF3, PRPF31, PRPF38B, PRPF8, PRPS1, PRR14, PRR18, PRR29, PRR5, PRRC2C, PRXL2A, PRXL2B, PSKH1, PSMA4, PSMA8, PSMB6, PSMB7, PSMD1, PSMD5, PSMD9,
PSMG1, PTCH1, PTGR2, PTPDC1, PTPN14, PTPRO, PTPRVP, PXMP4, PXYLP1, PYCR2, PYCR3, PYGO2, PYROXD2, QARS, QRSL1, QSOX1, QTGAL, RAB11A, RAB15, RAB18, RAB22A, RAB24, RAB27B, RAB2B, RAB32,
RAB39B, RAB4A, RAB5IF, RAB6B, RAB8A, RABGAP1, RABGGTA, RABIF, RABL2B, RACGAP1, RAD18, RAD21-AS1, RAD51AP2, RAD54L, RALB, RAN, RANBP1, RANBP6, RAP1A, RAP2C, RAPGEF2, RASSF2, RASSF6, RASSF7, RBBP9,
RBL1, RBM12B, RBM14, RBM14-RBM4, RBM19, RBM22, RBM34, RBM45, RBP1, RBP7, RBSN, RCC2, REEP6, RELL1, RERG, RETREG3, RETSAT, REV1, REXO2, REXO4, RFC5, RGN, RGS20, RGS22, RGS7,
RHBDD2, RHOC, RHOD, RHOV, RICTOR, RIF1, RIOK1, RIOK2, RIT2, RMC1, RMDN3, RNASEH2A, RND1, RNF141, RNF212, RNF220, RNF32, RNF32-DT, RNF38, RNF4, RNPC3, RPA1, RPF1, RPGR, RPH3AL,
RPL11, RPL13, RPL23, RPL23AP7, RPL29, RPL36A, RPL36A-HNRNPH2, RPL38, RPP25, RPP38, RPS11, RPS14, RPS24, RPS3A, RPS6KB1, RPSAP52, RPUSD2, RPUSD4, RRAD, RRP1B, RRP36, RRP8, RSBN1, RSPH4A, RSPRY1,
RTL8A, RTL8B, RTL8C, RTN1, RUFY2, RUNDC1, RUNX2, RUSF1, RUVBL1, RWDD1, RXYLT1, SAE1, SAP30BP, SAR1A, SATB2, SCARA3, SCARA5, SCARB2, SCARNA2, SCD, SCN3A, SCRN3, SDCBP, SDF2L1, SDHAF4,
SDR39U1, SDSL, SEC22A, SEC23A, SEC24A, SEC61A2, SEC62, SELENOI, SELENOM, SELPLG, SEMA3B, SEMA6A, SEMA7A, SENP6, SENP7, SEPTIN10, SEPTIN5, SEPTIN7, SERHL2, SERINC1, SERINC3, SERPINH1, SERTAD3, SESN3, SETDB1,
SF3A2, SFRP4, SFT2D2, SFTA1P, SGCA, SGMS1, SGSM1, SH2D1B, SH3PXD2A, SH3PXD2B, SH3TC1, SHARPIN, SHMT2, SHQ1, SHROOM4, SIDT2, SIGMAR1, SIRAL1, SIRT2, SIRT5, SIX3, SLA, SLC10A3, SLC10A7, SLC12A2-DT,
SLC19A3, SLC25A11, SLC25A12, SLC25A36, SLC25A43, SLC25A44, SLC25A53, SLC2A12, SLC30A1, SLC30A9, SLC35A2, SLC35A3, SLC35A5, SLC35D2, SLC35E1, SLC35E4, SLC35H1, SLC37A4, SLC38A10, SLC38A4, SLC38A9, SLC39A1, SLC39A14, SLC39A6, SLC40A1,
SLC43A2, SLC44A3, SLC46A2, SLC52A1, SLC60A2, SLC66A1, SLC6A20, SLC6A4, SLC7A4, SLC9A8, SLC9B1, SLX9, SMAD5, SMAGP, SMAP1, SMC1A, SMC3, SMCO1, SMIM15, SMIM29, SMNDC1, SMPD1, SNAPIN, SNCB, SNF8,
SNHG11, SNHG15, SNHG8, SNORD25, SNORD59A, SNRNP27, SNRPA, SNRPD1, SNRPG, SNW1, SNX18, SNX21, SNX30, SNX32, SNX4, SOCS1, SOCS7, SOD2, SORBS1, SORBS3, SOSTDC1, SOWAHD, SOX2, SOX5, SP100,
SP110, SP140L, SP4, SP5, SPAG16, SPATA24, SPATA32, SPATA4, SPATA7, SPCS2, SPECC1, SPEG, SPESP1, SPG11, SPHK1, SPIN3, SPINDOC, SPMIP4, SPPL2B, SPRED1, SPTSSA, SPTY2D1, SREK1IP1, SRP68, SRPRA,
SRRD, SRRT, SRSF10, SRSF7, SRSF9, SSNA1, SSR1, SSU72, ST6GALNAC3, STAG3L4, STAMBP, STARD7, STAT6, STIMATE, STIMATE-MUSTN1, STK11IP, STK25, STK32A, STK39, STRN4, STX1A, STX5, STX7, STXBP3, STXBP6,
SUGT1P3, SUMF2, SUPT20H, SURF6, SV2A, SWAP70, SWI5, SWT1, SYCP2, SYCP2L, SYMPK, SYN1, SYNGR1, SZT2, TACO1, TACR3, TAF1A, TAF2, TAF4B, TAF5L, TAF6L, TALDO1, TARS1, TASP1, TBC1D1,
TBC1D17, TBC1D22A, TBC1D25, TBC1D2B, TBC1D31, TBC1D7, TBL2, TBL3, TBX1, TBXA2R, TCEAL3, TCF24, TCOF1, TCP11, TDG, TDO2, TDP2, TECPR1, TENT5C, TERF1, TEX10, TEX2, TEX30, TGM2, TGS1,
THADA, THAP8, THYN1, TICAM1, TIGD7, TIMM44, TIMM8A, TIMP3, TM2D1, TM2D3, TM9SF1, TM9SF4, TMA7, TMCO6, TMED1, TMED3, TMED9, TMEM106A, TMEM106B, TMEM108, TMEM11, TMEM126A, TMEM131, TMEM144, TMEM147,
TMEM169, TMEM171, TMEM175, TMEM177, TMEM185B, TMEM187, TMEM203, TMEM220, TMEM234, TMEM237, TMEM248, TMEM263, TMEM33, TMEM39A, TMEM50B, TMEM52, TMEM54, TMEM59, TMEM86A, TMEM8B, TMTC3, TMUB1, TMUB2, TMX1, TNC,
TNFAIP8, TNFRSF11B, TNFSF18, TOMM22, TOPBP1, TP53RK, TPCN2, TPRKB, TRAF3IP2, TRAF4, TRAM1, TRERF1, TRIAP1, TRIM35, TRIM4, TRIM59, TRIM61, TRIM65, TRIOBP, TRIP11, TRIP6, TRNT1, TRPA1, TRPC2, TRPC4AP,
TRPT1, TSC22D4, TSG101, TSLIG2, TSPAN9, TSSK3, TTC27, TTC32, TTC38, TTC4, TTF2, TTLL4, TTLL5, TUBA8, TUBG1, TUBGCP4, TUFT1, TULP3, TUSC2, TWF1, TWF2, TWSG1, TXN, TXNDC8, TYRO3,
UBA7, UBAP2, UBB, UBE2D3, UBE2D4, UBE2E2, UBE2G2, UBE2V2, UBE3A, UBE3B, UBE4B, UBL5, UBQLN2, UBR1, UBR4, UBXN7, UGGT2, UHRF2, ULBP2, ULK3, UNC79, UPF3B, USO1, USP10, USP2,
USP28, USP32, USP35, USP45, USP46, USP48, USP8, UTP11, UTP3, VCP, VPS16, VPS25, VPS26A, VPS29, VPS33A, VPS4A, VRK3, VWA3B, WASHC2A, WASHC5, WBP1L, WDHD1, WDR20, WDR24, WDR31,
WDR37, WDR48, WDR54, WDR55, WDR73, WDR76, WDR77, WDR93, WDSUB1, WFDC10A, WWOX, XK, XRCC1, XRCC2, XTBD1, XYLB, YARS2, YEATS4, YES1, YIPF2, YIPF3, YIPF4, YJU2B, YTHDC1, YWHAB,
YWHAZ, ZBED3, ZBED5, ZBED8, ZBED8L, ZBTB17, ZBTB40, ZBTB47, ZBTB49, ZBTB6, ZC2HC1A, ZC2HC1C, ZC3H14, ZCCHC10, ZCCHC17, ZCCHC7, ZDHHC3, ZDHHC6, ZDHHC7, ZFP37, ZFP69, ZFYVE16, ZGRF1, ZKSCAN1, ZMYM2,
ZNF10, ZNF106, ZNF112, ZNF121, ZNF140, ZNF142, ZNF143, ZNF175, ZNF182, ZNF207, ZNF212, ZNF213, ZNF22-AS1, ZNF221, ZNF222, ZNF226, ZNF23, ZNF239, ZNF252P, ZNF26, ZNF264, ZNF280A, ZNF300, ZNF300P1, ZNF304,
ZNF317, ZNF318, ZNF350, ZNF354A, ZNF365, ZNF394, ZNF408, ZNF420, ZNF429, ZNF43, ZNF440, ZNF445, ZNF461, ZNF468, ZNF470, ZNF474, ZNF48, ZNF480, ZNF490, ZNF492, ZNF501, ZNF514, ZNF519, ZNF528, ZNF529,
ZNF530, ZNF544, ZNF557, ZNF566, ZNF571, ZNF572, ZNF578, ZNF579, ZNF586, ZNF587, ZNF589, ZNF621, ZNF623, ZNF629, ZNF638, ZNF660, ZNF671, ZNF672, ZNF674, ZNF677, ZNF70, ZNF701, ZNF704, ZNF708, ZNF709,
ZNF736, ZNF749, ZNF75A, ZNF75D, ZNF761, ZNF764, ZNF771, ZNF791, ZNF8, ZNF804B, ZNF815P, ZNF816, ZNF816-ZNF321P, ZNF821, ZNF84, ZNF875, ZNF883, ZNHIT1, ZRANB2, ZSCAN2, ZSCAN21, ZSCAN26, ZSWIM3, ZSWIM5, ZSWIM8

Gene list: H2AFZ fibroblast of dermis hg19
